Organism: Homo sapiens
Source: Harmonizome dataset Pathway Commons Protein-Protein Interactions
Set type: interacting protein
Association: protein-protein associations from low-throughput or high-throughput protein-protein interaction data
Measurement: association by data aggregation

Genes (65):
- RAD54L2 (RAD54 like 2)
- AP1G2 (adaptor related protein complex 1 subunit gamma 2)
- CAMSAP2 (calmodulin regulated spectrin associated protein family member 2)
- CTBP1 (C-terminal binding protein 1)
- ADORA1 (adenosine A1 receptor)
- THY1 (Thy-1 cell surface antigen)
- COIL (coilin)
- RBPJ (recombination signal binding protein for immunoglobulin kappa J region)
- RBPMS (RNA binding protein, mRNA processing factor)
- HDAC3 (histone deacetylase 3)
- PRRC2B (proline rich coiled-coil 2B)
- DAZAP2 (DAZ associated protein 2)
- NBR1 (NBR1 autophagy cargo receptor)
- TRIP11 (thyroid hormone receptor interactor 11)
- ACOT7 (acyl-CoA thioesterase 7)
- CBFA2T2 (CBFA2/RUNX1 partner transcriptional co-repressor 2)
- ELP5 (elongator acetyltransferase complex subunit 5)
- HGS (hepatocyte growth factor-regulated tyrosine kinase substrate)
- ZSWIM8 (zinc finger SWIM-type containing 8)
- MACROH2A1 (macroH2A.1 histone)
- RRAGC (Ras related GTP binding C)
- AP2M1 (adaptor related protein complex 2 subunit mu 1)
- GORASP2 (golgi reassembly stacking protein 2)
- ZC3H7B (zinc finger CCCH-type containing 7B)
- TLE5 (TLE family member 5, transcriptional modulator)
- NCOR1 (nuclear receptor corepressor 1)
- PICK1 (protein interacting with PRKCA 1)
- EPB41L2 (erythrocyte membrane protein band 4.1 like 2)
- CHD6 (chromodomain helicase DNA binding protein 6)
- ST6GALNAC6 (ST6 N-acetylgalactosaminide alpha-2,6-sialyltransferase 6)
- SREBF1 (sterol regulatory element binding transcription factor 1)
- ATXN1 (ataxin 1)
- GMEB2 (glucocorticoid modulatory element binding protein 2)
- EPB41L3 (erythrocyte membrane protein band 4.1 like 3)
- MEOX2 (mesenchyme homeobox 2)
- APBB1 (amyloid beta precursor protein binding family B member 1)
- ACO2 (aconitase 2)
- YY1AP1 (YY1 associated protein 1)
- ANKHD1 (ankyrin repeat and KH domain containing 1)
- DAB2 (DAB adaptor protein 2)
- GPATCH8 (G-patch domain containing 8)
- USP54 (ubiquitin specific peptidase 54)
- SUGP2 (SURP and G-patch domain containing 2)
- MATN2 (matrilin 2)
- CTBP2 (C-terminal binding protein 2)
- NCOR2 (nuclear receptor corepressor 2)
- MBD6 (methyl-CpG binding domain protein 6)
- HIVEP1 (HIVEP zinc finger 1)
- AFAP1L2 (actin filament associated protein 1 like 2)
- SMARCC2 (SWI/SNF related BAF chromatin remodeling complex subunit C2)
- FUS (FUS DNA/RNA binding protein)
- TMEM25 (transmembrane protein 25)
- PRRC2A (proline rich coiled-coil 2A)
- FADS2 (fatty acid desaturase 2)
- SCAF11 (SR-related CTD associated factor 11)
- MBD1 (methyl-CpG binding domain protein 1)
- STAC2 (SH3 and cysteine rich domain 2)
- PHPT1 (phosphohistidine phosphatase 1)
- NIT1 (nitrilase 1)
- METTL17 (methyltransferase like 17)
- TMEM8B (transmembrane protein 8B)
- ALG13 (ALG13 UDP-N-acetylglucosaminyltransferase subunit)
- HSFX1 (heat shock transcription factor family, X-linked 1)
- GAS7 (growth arrest specific 7)
- RBFOX2 (RNA binding fox-1 homolog 2)

Gene set: ATXN1L
ataxin 1-like.  (NCBI Entrez Gene Database, 342371)
Link: http://www.ncbi.nlm.nih.gov/gene/342371
